Organism: Homo sapiens
Source: miEAA, GO Annotations indirect mature

microRNAs (145):
hsa-miR-1-3p, hsa-miR-101-3p, hsa-miR-103a-3p, hsa-miR-107, hsa-miR-10b-5p, hsa-miR-1207-5p, hsa-miR-1234-3p, hsa-miR-1236-3p, hsa-miR-1237-3p, hsa-miR-124-3p, hsa-miR-125b-5p, hsa-miR-128-3p, hsa-miR-1302, hsa-miR-1303, hsa-miR-130b-3p, hsa-miR-139-5p, hsa-miR-144-3p, hsa-miR-148b-3p, hsa-miR-149-3p, hsa-miR-150-5p, hsa-miR-155-3p, hsa-miR-155-5p, hsa-miR-16-5p, hsa-miR-17-5p, hsa-miR-181a-5p,
hsa-miR-181c-5p, hsa-miR-182-3p, hsa-miR-182-5p, hsa-miR-18a-3p, hsa-miR-190a-3p, hsa-miR-1915-5p, hsa-miR-197-3p, hsa-miR-199a-3p, hsa-miR-19a-3p, hsa-miR-203a-3p, hsa-miR-2052, hsa-miR-21-5p, hsa-miR-211-5p, hsa-miR-223-3p, hsa-miR-223-5p, hsa-miR-2276-3p, hsa-miR-24-3p, hsa-miR-2467-3p, hsa-miR-25-3p, hsa-miR-26b-5p, hsa-miR-27a-3p, hsa-miR-27b-3p, hsa-miR-296-3p, hsa-miR-3122, hsa-miR-3141,
hsa-miR-3192-5p, hsa-miR-32-5p, hsa-miR-331-3p, hsa-miR-335-5p, hsa-miR-34c-5p, hsa-miR-3529-3p, hsa-miR-363-3p, hsa-miR-367-3p, hsa-miR-373-3p, hsa-miR-375-3p, hsa-miR-379-3p, hsa-miR-380-3p, hsa-miR-384, hsa-miR-3913-5p, hsa-miR-3918, hsa-miR-3943, hsa-miR-411-3p, hsa-miR-422a, hsa-miR-4252, hsa-miR-4297, hsa-miR-4298, hsa-miR-4328, hsa-miR-4425, hsa-miR-4436b-3p, hsa-miR-4446-3p,
hsa-miR-4495, hsa-miR-4512, hsa-miR-4530, hsa-miR-4632-5p, hsa-miR-4639-5p, hsa-miR-4660, hsa-miR-4698, hsa-miR-4701-5p, hsa-miR-4708-3p, hsa-miR-4715-3p, hsa-miR-4721, hsa-miR-4722-3p, hsa-miR-4723-5p, hsa-miR-4728-5p, hsa-miR-4761-5p, hsa-miR-4763-3p, hsa-miR-4767, hsa-miR-4772-3p, hsa-miR-490-5p, hsa-miR-492, hsa-miR-500b-3p, hsa-miR-5011-5p, hsa-miR-503-5p, hsa-miR-5088-5p, hsa-miR-510-3p,
hsa-miR-544a, hsa-miR-548ag, hsa-miR-548ai, hsa-miR-548ba, hsa-miR-5581-5p, hsa-miR-5694, hsa-miR-5698, hsa-miR-570-5p, hsa-miR-579-3p, hsa-miR-588, hsa-miR-590-3p, hsa-miR-604, hsa-miR-6132, hsa-miR-646, hsa-miR-656-3p, hsa-miR-664b-3p, hsa-miR-6721-5p, hsa-miR-6727-3p, hsa-miR-6735-3p, hsa-miR-6735-5p, hsa-miR-6736-3p, hsa-miR-6752-3p, hsa-miR-6785-5p, hsa-miR-6795-5p, hsa-miR-6801-3p,
hsa-miR-6810-3p, hsa-miR-6823-5p, hsa-miR-6825-5p, hsa-miR-6829-5p, hsa-miR-6836-5p, hsa-miR-6856-3p, hsa-miR-6870-5p, hsa-miR-6879-5p, hsa-miR-6883-5p, hsa-miR-6887-5p, hsa-miR-6890-3p, hsa-miR-7-5p, hsa-miR-7107-5p, hsa-miR-7111-5p, hsa-miR-770-5p, hsa-miR-7843-5p, hsa-miR-873-5p, hsa-miR-92a-1-5p, hsa-miR-92a-3p, hsa-miR-93-5p

microRNA set: vasculature development (GO:0001944)
